# PMC9852698-mmc6.xlsx-PERK Mizuno-Expression Levels In AD Samples TPM EIF2AK3

Organism: Homo sapiens
Source: Enrichr library Rummagene kinases
Set type: gene sets mined from supplementary tables of open-access papers
Resource: https://rummagene.com/

Genes (30):
GADD45A WFS1 DDIT3 YARS1 NUPR1 EIF2AK3 XBP1 SHMT2 CBX4 SLC1A4 CARS1 PPP1R15A DNAJB9 EIF4EBP1 DNAJC3 NFKB2 TRIB3 ATF4 ASNS NARS1 CEBPB CEBPG WARS1 NFIL3 ATF3
LMO4 DDIT4 HERPUD1 RELB AARS1

Study: PMC9852698
